positive regulation of protein localization to synapse (GO:1902474)
Mus musculus, miEAA, GO Annotations indirect mature

microRNAs (12):
mmu-miR-1192, mmu-miR-132-3p, mmu-miR-136-5p, mmu-miR-149-5p, mmu-miR-30e-5p, mmu-miR-324-3p, mmu-miR-340-5p, mmu-miR-425-5p, mmu-miR-466l-3p, mmu-miR-495-3p, mmu-miR-7b-5p, mmu-miR-9-5p
